Gene set: continuous performance task
Species: Homo sapiens
Database: Harmonizome dataset GAD Gene-Disease Associations
Description: disease cluster belonging to disease group psych (Genetic Association Database)
Set type: disease
Association: gene-disease associations curated from genetic association studies
Measurement: genetic association by data aggregation from genome-wide association and other genetic association studies

Genes (9):
DBH, DRD1, DRD2, DRD3, DRD4, HTR1B, SLC6A2, SLC6A3, SNAP25
